GO term: response to formaldehyde
Species: Homo sapiens
Database: Gene Ontology annotations
Description: Any process that results in a change in state or activity of a cell or an organism (in terms of movement, secretion, enzyme production, gene expression, etc.) as a result of a formaldehyde stimulus.
Identifier: GO:1904404
Parent terms: is a response to oxygen-containing compound
Aspect: biological process
Evidence codes: IEA electronic annotation

Genes annotated directly (1):
- MDM2 (MDM2 proto-oncogene): involved in, IEA
